larval mushroom body dopaminergic neuron c1
Drosophila melanogaster, Alliance of Genome Resources curated wild-type expression

Larval dopaminergic neuron of the DL1 cluster that projects to both spurs and to the anterior parts of the pedunculi of the mushroom bodies (Selcho et al., 2009). In contrast to the other DL1 subtypes, the neurite which innervates the dorsomedial protocerebrum bifurcates laterally to the vertical lobe with an axon innervating this lobe. It has postsynapses in the anterior and posterior superior medial protocerebrum (dorsoanterior and dorsoposterior compartments). It receives input from FBNs, FFN-2, and FFN-15 (Eschbach et al., 2020). It develops from the CP3 (DL2) neuroblast and becomes a PPL101 (MB-MP1) neuron during metamorphosis (Saumweber et al., 2018; Truman et al., 2023).

Identifier: FBbt:00110342
Synonyms: DL1-5 neuron; larval DAN-c1; larval dopaminergic DL1-5 neuron; MBE4g
Parent terms: is a larval mushroom body modulatory input neuron; is a mushroom body dopaminergic neuron; is a CP3 lineage neuron; is a larval dopaminergic DL1 neuron

Genes expressed here (1):
- ple (pale): (third instar larval stage, in situ reporter) PMID:36695420; (third instar larval stage, in situ reporter) PMID:32203499
